# cytosolic proteasome complex (GO:0031597)

Organism: Mus musculus
Source: miEAA, GO Annotations indirect mature

microRNAs (3):
mmu-miR-758-3p mmu-miR-30e-5p mmu-miR-335-3p
